# mucopolysaccharidosis X

Organism: Mus musculus
Source: Rat Genome Database disease ontology annotations
Evidence codes: IAGP association of genotype and phenotype; ISO sequence orthology

A mucopolysaccharidos characterized by childhood-onset disorder associated with disproportionate short-trunk short stature and skeletal, cardiac, and ophthalmologic abnormalities that has material basis in homozygous or compound heterozygous mutation in the ARSK gene, which encodes arylsulfatase K, on chromosome 5q15.

Genes annotated directly (1):
- Arsk (arylsulfatase K): IAGP from MouseDO; ISO from OMIM; ISO from ClinVar PMID:34916232

Identifier: DOID:0061128
Synonyms: ARSK deficiency; ARSK-RELATED CONDITION; arylsulfatase K deficiency; MPS10; MSP type X; mucopolysaccharidosis due to ARSK deficiency
Parent terms: is a mucopolysaccharidosis
